Organism: Homo sapiens
Source: Harmonizome dataset DISEASES Text-mining Gene-Disease Association Evidence Scores
Set type: disease
Association: gene-disease associations from automated text-mining of biomedical literature
Measurement: association by text-mining

Genes (523):
PLAG1, PLAGL2, APOLD1, APC, TP53, KRT7, HMGA2, MFSD1, KRT20, PLAGL1, PTGS2, MUC2, CHCHD7, MAML2, PCNA, CRTC1, DEFB106B, TPSG1, SGTA, CCND1, MUC1, CDX2, ZIK1, MUC6, MYO1A,
KRAS, CALD1, NFIB, WIF1, CNMD, PRR15, HRAS, CDH1, KRT14, SPRR2A, CTNNB1, TYMS, GFAP, ENO2, ERBB2, TEX30, CD44, CDKN2A, MUC5B, PLEKHO1, MLH1, CD34, ODC1, CABLES1, NRAS,
DCLK1, WNT1, PLA2G2A, KITLG, CRTC3, SST, HNF4A, AFP, UNC5C, LATS1, CHGA, MUTYH, NAALAD2, CCDC80, HIC2, CREB3, PIP, LIFR, GRP, SMUG1, NCF2, USP28, HLTF, CCNO, ZKSCAN3,
CEACAM1, TCEA1, KIT, MYB, LYZ, KCTD5, MSRB3, VASH2, ZNF135, LEF1, MIB1, MMP7, KPNA2, NCAM1, MSH2, LTF, KIF18A, ACAN, PI15, SPRR1A, AR, FHIT, TNC, S100A1, IL12A,
GLP2R, FABP1, GUCA2B, MKI67, AEN, AP1AR, MAPK3, KLF10, KCNIP4, PDGFRA, PMS2, AXIN1, LGR5, PGR, CDK4, ACSM2A, ALDH3A1, CEACAM6, BAAT, IGF2, DNMT1, PEG10, MECOM, TFF3, HPGDS,
PCSK1, CEACAM5, VIP, APBA3, DIS3, FN1, KLF5, MTHFR, BCO1, S100A2, CYS1, LDLRAD4, BCL9L, PAOX, SLC4A3, PAEP, STC1, PRTN3, AMPD2, AMPD3, CAPG, SRPK1, EFNA1, CASP3, EREG,
SMAD4, ST18, PIK3CA, TGFB1, PCSK5, PMEPA1, YARS1, EGFR, IGHG1, BAK1, WNT3A, SYP, TIMM13, MLANA, TFF2, CREB3L4, SLC26A3, TIAM1, MUC4, DENR, PROM1, TNFRSF19, CDKN1A, NOTCH1, XIAP,
UBE2I, INSM1, GSTA3, GSTA2, MOCS2, GSTA4, GAST, GSTA1, PROX1, UNC5A, KRT5, DLK1, CTNNA2, PTGES3, TAP1, SLC2A1, PPARG, HBA1, KLF4, KLHL21, BMAL1, CSNK2B, S100A6, CSN1S1, ESR1,
HES3, IL17F, CHN1, NBPF10, MCM2, CLDN1, HBA2, RND3, MYOF, CNTN6, NARS1, KRT8, AXIN2, JUN, CLDN7, PPAT, MTRR, TIA1, MMP9, GAN, KLK14, RAB25, BCL9, SMURF1, DNMT3B,
ETV4, WNT6, SPEN, CES2, VIM, TNF, GPC3, SLC31A1, SGK1, AKT1, STAT3, FLOT2, S100P, NMU, ELAVL1, AMY1A, AMY1B, AMY1C, NTN1, GDF6, PDZD11, MYC, ZNF410, HDAC7, MB,
MMP28, RBM15, IGFBP3, PTGES2, LY6E, ALPG, ADGRE5, ALPP, ALPL, AKR1A1, PPARD, IGHA1, NXN, TGFBR2, SERPINB8, S100B, BMP5, SAMM50, SFTPC, UGT2B4, BPIFA1, MCM7, MPO, SPN, TDG,
SMC3, AFM, WNT5A, FGF1, RCHY1, ADH7, TIMP1, GCG, PARD6A, RETNLB, THBS4, PTF1A, PDCD5, GSTM1, NBPF8, NKX2-1, PITX1, NTS, CD5, EZH2, ANO1, BANF1, TGM1, EIF3A, RORC,
ASXL1, WAPL, IGHV1-2, TFE3, KRT19, RRAD, TPH1, SLC17A5, MITF, MIR96, CALB2, AMPD1, LIPG, MAPK8, GGT2P, PODXL, SCRT1, MTHFD1, SLC19A1, APAF1, SETD1A, EPHX1, MYRF, GZMB, MLNR,
RHCE, BCL2, LSR, NFATC2, IL23R, NOS2, MIR31, ADH1A, MTDH, CXCL6, ALDOA, AKR7A2, TBCE, MIR19A, CLCN3, CNR2, IARS1, XRCC6, KRT18, DCXR, RHD, COL6A3, TNFRSF10B, GSTT4, GSTT1,
PRKDC, PDPN, CD79A, TNFAIP2, GGT1, GLUL, IFNA2, CXCL5, MTOR, CTSB, EPCAM, CCR6, CCL20, GPNMB, ATP12A, ATP4A, ASPH, MTR, POMC, ADH4, CCK, PIGF, SHMT1, DPYD, CALM3,
CALM2, IFNA1, RECK, CALM1, COL18A1, CXCL1, HMOX2, OMG, FUT3, NCOA1, LDHB, CRX, LIG1, RNASEL, IL1R1, FUT4, FGFR1, MIR107, CXCL8, NTRK3, WNT2, PPBP, MUC7, ACTA1, FGFR2,
FSCN1, PTGS1, POR, ITGB8, PER3, ALOX5, ALPI, THEM5, BMP1, ADH1B, MALT1, TJP1, KLK10, S100A4, SDCBP, ALB, GSTP1, ITGB6, NMT1, CDSN, KRT6A, NADK, FLOT1, PRDM2, NR4A3,
ITGB7, MDM2, ETV6, KLK7, FEN1, B3GAT1, MIA, ACTA2, PDGFB, AREG, LGALS1, FRS2, RASSF1, TIMP2, TIMP3, CDH11, MAGEA4, NOTCH2, ANPEP, NOTCH2NLA, CDK1, CYP3A4, DGCR8, PYCARD, ITGA6,
PTGES, PRDM1, KLK3, LRG1, APRT, MYOG, CCNB1, MICA, CAMK2G, SOD2, SLC4A1, HCAR2, PSAT1, JAK3, CD86, ANXA4, KIF1B, IGF2R, AKR1B1, TGFBR1, ALDH2, IKBKB, RDX, MYF5, IFNB1,
MLN, BTC, PTN, SPP1, TLR5, AOX1, PDPK1, E2F3, FASN, TCF7L2, CDX1, HNMT, DSC2, BIRC7, XPNPEP1, PPM1D, NFKBIA, FLAD1, DROSHA, MIR145, PTEN, XRCC2, KRT17, MYOD1, OXT,
POLI, SOX17, NKX2-2, ADCYAP1, ITIH4, PMEL, KLRK1, MAPK1, XPA, ITGA2, CD55, APLP1, TSG101, FST, GDF5, MAGEA1, GPX1, MSN, BMP2, ITGAM, KRT83, NID1, ADK

Gene list: gastrointestinal system benign neoplasm
An organ system benign neoplasm located_in gastrointestinal tract organs. (Human Disease Ontology, DOID_0050624)
